Organism: Homo sapiens
Source: miEAA, HMDD precursor

microRNAs (1):
hsa-mir-17

microRNA set: Lymphoproliferative Disorders
